Organism: Mus musculus
Source: miEAA, NPInter mature

microRNAs (11):
- mmu-miR-1190
- mmu-miR-881-3p
- mmu-miR-421-3p
- mmu-miR-574-3p
- mmu-miR-770-3p
- mmu-miR-679-5p
- mmu-miR-434-3p
- mmu-miR-342-3p
- mmu-miR-582-3p
- mmu-miR-329-3p
- mmu-miR-362-3p

microRNA set: Dusp4
